Organism: Drosophila melanogaster
Source: FlyEnrichr library GO Cellular Component 2018
Set type: genes annotated to a Gene Ontology cellular component

Genes (13):
DCTN1-p150, Klp10A, Klp59C, Klp67A, Lis-1, mad2, mars, mei-38, pav, polo, rod, Zw10, Zwilch

Gene set: kinetochore microtubule (GO:0005828)
